Organism: Saccharomyces cerevisiae S288C
Source: Alliance of Genome Resources disease annotations
Evidence codes: IEA electronic annotation

Associated genes (1):
- CYS4 (cystathionine beta-synthase CYS4): marker via orthology, IEA based on Cbs (Rno)

Disease: chronic pancreatitis
A pancreatitis that is characterized by long-term inflamation of the pancreas.
Identifier: DOID:0051065
Parent terms: is a pancreatitis
